Transcription factor: ZFP57 (ZFP57 zinc finger protein)
Species: Homo sapiens
Database: ChEA3 tissue library, all tissues
Content: genes co-expressed with the factor in samples of this tissue

Co-expressed genes (300):
NCAPGP1, MPL, RP11-420K14.3, RP11-265D19.6, FGF4, RARS1P1, NANOGP8, FAM30B, COQ10BP2, ADAM28, DNMT3L, MANBA, CD244, RP11-420K14.2, FAM30C, LRRC37A7P, DPPA2, SPINK2, NLRP7, ALPG, NLRP2, GDF3, ZNF616, PRSS57, RP11-277E18.2,
P2RX1, EAF2, ZNF729, OXT, VN1R87P, ANGPT1, NANOG, TALDO1, SLC39A3, XXCOS-LUCA11.5, CYREN, CHST13, RP11-420K14.6, HPDL, PRR13, VENTX, DOC2GP, B3GNT8, CRHBP, MTND4P16, CIAO2AP2, CTD-2583A14.1, ZFP42, CYTL1, CAT,
KLRG2, CH507-9B2.2, AMT, PRSS21, PDCL3P4, GDI2P1, RPL23AP28, KHDC1L, ARHGDIB, HTR1F, TPMTP1, RP5-867C24.1, RP11-432N13.2, AC006987.6, C9orf43, PDCL2, MRPL35P3, EIF4A2P3, RPL18AP8, TARDBPP2, EXOSC5, SPICE1, RP11-500M8.7, PRDX1, IGHJ2P,
RPL18A, RPL15P4, PHLDB2, PARP1P1, CD34, RASSF1, RTP3, INKA1, BTBD6P1, MED12L, XRCC6P3, KLF7P1, SLC25A6, ZNF660, HLA-DRB4, RP11-234B24.6, RPL7P54, HOXA9, RP11-611O2.2, RPL18AP3, AC005094.2, RP11-26J3.4, RP11-85G20.1, CD74, MRPL16,
TMEM220, HLA-DQB2, BANF1P3, STAG3L3, NPM1P4, NHP2, POLR3E, A4GALT, TSPAN32, ASH2L, SCARF1, KRT18P19, ADHFE1, PGLYRP2, ARGFX, NODAL, LYPD6B, VCY, VCY1B, AVP, CALHM6, AC092580.1, KRT18P65, THOC6, MRPL32,
AC010731.6, C10orf95, RP11-40H20.5, MT1H, EFCAB14P1, ZNF324B, NCF4, FRAT2, GNA15, DGLUCY, AK3, RPS3AP9, VAMP8, SMIM24, AARD, RBM17P4, MCRIP2P1, KRT17P8, CTC-435M10.3, ARMH1, AC004967.7, SERPINB6, RPL7P61, CDK5RAP1, TEC,
NFE2, NPM1P37, CCDC42, GPS2P1, PYCARD, GATA2, GCDH, MFSD8, PRDM14, CTC-493P15.2, IQCB2P, RPL29P3, PEX16, AC093142.2, NAA80, RTL5, VSIG10, AC007326.1, RP11-91P24.3, RP11-386G11.11, MRS2, LIM2, NOB1, SEPTIN12, ZNF407,
LSM7, SPNS3, EEF1A1P28, SDAD1P2, CBR3, GUCY1A1, DPH2, EXOSC10, NANOGP1, UBBP5, RP11-1198D22.1, CAPN11, HSD17B8, RP11-544M22.13, RP11-535M15.2, RP11-719K4.3, RP11-452D2.2, NUTM2G, IL17RC, AC107982.4, NT5C, PPOX, RP13-198D9.4, AIF1, TRIML2,
CNST, IGHJ3, RP11-167N4.4, ERCC8, PRKG2, RHEX, RP11-190G13.4, IDH3B, AKR1C5P, ZNF776, GPAT3, SUMO2P7, BCRP3, FABP5P7, RP5-854E16.2, GMFG, LYL1, RPL7P33, ACP6, COMT, DDX28, BAK1, NIT2, CASP10, NXNL1,
NPHP3, ARL6IP4, RP11-113A11.1, AMIGO3, ELF1, LRRC75A, CRYGD, NR1H2, EXOC3L2, IMP3, EGFL7, RP11-448N11.2, HAAO, ICAM2, XRCC6P5, TAOK3, RP11-342F17.1, PIK3CB, PPCS, PSORS1C2, FAM151A, ADPRH, PDIK1L, FGFR1OP2, SEPTIN7P6,
SELL, THAP11, RP11-435I10.3, SPCS2P4, ELMO1, TYW1, SRP72P1, NUDT17, ZFP36L2, RPL32P26, ALDOAP1, MFNG, GAS2, STAG3L2, CTD-3107M8.2, TSTD1, CYCSP34, DPAGT1, ST13P21, HNRNPKP4, ZNF575, BTF3P13, RPL3, TSEN2, MED30,
EXOSC4, GRAPL, TRMT1, RP11-366M4.15, SAP18, AC012314.1, AC012314.2, AC012314.3, AC012314.4, AC012314.5, AC012314.6, INPP5B, RP11-697N18.1, SHPK, SLC25A26, RP11-727A23.1, MT-CYB, RASGEF1B, USP43, CALN1, CDC37P1, ABHD12B, CEP20, MTND4P35, ECH1
